GO term: translation release factor activity, codon nonspecific
Species: Dictyostelium discoideum
Database: Gene Ontology annotations
Description: A translation release factor that is not specific to particular codons; binds to guanine nucleotides.
Identifier: GO:0016150
Parent terms: is a translation release factor activity
Aspect: molecular function
Evidence codes: IBA biological aspect of ancestor

Genes annotated directly (1):
- DDB_G0272142 (hypothetical protein): enables, IBA
